microRNA set: structural constituent of presynaptic active zone (GO:0098882)
Species: Mus musculus
Database: miEAA, GO Annotations indirect mature

microRNAs (45):
mmu-miR-466m-3p mmu-miR-466o-3p mmu-miR-466h-3p mmu-miR-7b-5p mmu-miR-466k mmu-miR-467g mmu-miR-329-3p mmu-miR-758-3p mmu-miR-466i-3p mmu-miR-141-3p mmu-miR-466b-3p mmu-miR-410-3p mmu-miR-297b-3p mmu-miR-541-5p mmu-miR-466f-3p mmu-miR-101a-3p mmu-miR-129-5p mmu-miR-218-5p mmu-miR-344e-3p mmu-miR-5101 mmu-miR-144-3p mmu-miR-362-5p mmu-miR-466l-5p mmu-miR-342-3p mmu-miR-466d-5p
mmu-miR-101b-3p mmu-miR-466e-3p mmu-miR-466p-3p mmu-miR-466a-3p mmu-miR-24-3p mmu-miR-9-5p mmu-miR-362-3p mmu-miR-344d-3p mmu-miR-1b-5p mmu-miR-200a-3p mmu-miR-5113 mmu-miR-5119 mmu-miR-335-3p mmu-miR-297a-5p mmu-miR-466i-5p mmu-miR-182-5p mmu-miR-466d-3p mmu-miR-361-5p mmu-miR-377-3p mmu-miR-466c-3p
